BIOCARTA_UCALPAIN_PATHWAY
Rattus norvegicus, MSigDB C2, Enrichment Map gene sets

Note: members projected from human orthologs

Genes (13):
Rhoa Capns2 Sptan1 Capn1 Capns1 Acta1 Itgb1 Tln1 Actn3 Ezr Rac1 Actn2 Actn1
